Organism: Rattus norvegicus
Source: Gene Ontology annotations
Aspect: cellular component
Evidence codes: IBA biological aspect of ancestor; IEA electronic annotation; ISO sequence orthology; ISS sequence or structural similarity

Genes annotated directly (10):
- Ccdc146 (coiled-coil domain containing 146): located in, ISS; IEA; ISO
- Ccdc159 (coiled-coil domain containing 159): is active in, ISO | located in, ISO
- Cep112 (centrosomal protein 112): is active in, IEA; ISO
- Cntln (centlein): is active in, ISO
- Pmfbp1 (polyamine modulated factor 1 binding protein 1): is active in, IBA; ISO | located in, ISS; ISO
- Septin12 (septin 12): located in, ISS; IEA; ISO
- Spata6 (spermatogenesis associated 6): is active in, IBA | located in, IEA; ISS; ISO
- Spata6l (spermatogenesis associated 6-like): located in, IEA
- Spatc1l (spermatogenesis and centriole associated 1-like): is active in, IBA | located in, ISO
- Sun5 (Sad1 and UNC84 domain containing 5): is active in, ISO | located in, IEA; ISO

Genes annotated directly: located in, ISO (9):
- Capzb (capping actin protein of muscle Z-line subunit beta)
- Cep131 (centrosomal protein 131)
- Dnajb13 (DnaJ heat shock protein family (Hsp40) member B13)
- Cfap47 (cilia and flagella associated protein 47)
- Fsip2 (fibrous sheath-interacting protein 2)
- Prkar1a (protein kinase cAMP-dependent type I regulatory subunit alpha)
- Ift88 (intraflagellar transport 88)
- Akap4 (A-kinase anchoring protein 4)
- Glipr1l1 (GLIPR1 like 1)

Genes annotated directly: located in, IEA; ISO (5):
- Ccdc34 (coiled-coil domain containing 34)
- Ccdc42 (coiled-coil domain containing 42)
- Cep128 (centrosomal protein 128)
- Cfap221 (cilia and flagella associated protein 221)
- Tekt2 (tektin 2)

GO term: sperm head-tail coupling apparatus
A centrosome-based structure consisting of two cylindrical microtubule-based centrioles and associated components which anchors the flagellum to the sperm head.
Identifier: GO:0120212
Synonyms: head-tail coupling apparatus
Parent terms: is a cellular anatomical structure
